Transcription factor: ZNF474 (zinc finger protein 474)
Species: Homo sapiens
Database: ChEA3 tissue library, colon
Content: genes co-expressed with the factor in samples of this tissue

Co-expressed genes (300):
MCRIP2P1, RP11-215G15.4, RP3-453I5.2, RPS2P35, RBMX2P5, RCC2P8, HMGN1P10, HNRNPA1P71, CHCHD2P2, PTP4A2P1, RP11-428G5.1, RP11-720N19.1, RP11-364B14.3, RPL7P27, API5P1, PHB1P21, MYOG, CLEC4C, TP53TG3C, TRAV25, VAX2, RP11-111H13.1, RP11-401E9.3, MTND2P16, MINAR1,
CTD-2535L24.2, AC006014.7, THAP12P9, AC005522.6, RP11-296O14.1, KRT18P23, SLC39A2, RP11-460N20.7, TXNRD3, LRIT3, TRHR, KRTAP2-4, ATP5F1AP7, RP4-682C21.2, TECTA, FOXD4, GUCA1B, EXO1, C1orf105, FAM24A, FSCN1P1, SLC39A6, CCNE1, WDR3, PPAT,
WDR43, FOXD4L1, ASS1P12, KRT8P32, MCMBP, NME2, CDCA4, AC026954.6, SOX15, DDX31, PPEF1, LMNB2, RP11-121C6.4, RUMY3, KIF18B, AC025750.7, MTHFD1L, RP11-598P20.3, WNT16, HSP90AB1, ZNF142, KITLG, KPNA2, LRP3, FAM89A,
VN1R42P, RPS20P35, PDCD11, EPOP, E2F3, MCM10, BIRC5, METTL16, CCNF, PPRC1, TSSK5P, POLR1E, AGPAT5, EMC1, C5orf46, MCIDAS, MRPS31P2, WDCP, KCNH4, SHCBP1, CTD-2544L4.1, AIRIM, ALYREF, AKAP12, MEX3D,
HSPA4, OR51AB1P, ISL2, PPAN-P2RY11, CD109, SRRM3, NF2, POLR1B, RNF216P1, RP11-381E24.1, CPA4, UHRF1, VN1R81P, QRFP, EME1, ARHGAP19, TMEM201, TTLL1, POLR3H, DHX30, DBIL5P, WNT10B, ABHD10, AC073055.2, NUP188,
UBE2O, NKIRAS1, KIF23, RP11-831F12.3, ELFN2, IGKV1-17, SNRPCP1, ARHGAP11A, SMIM13, GEMIN5, GSTT2, RRP1B, RRH, PLAC8L1, LPAR3, HMGXB4, RP11-438J1.1, WDR75, KRT8P15, RBMXL2, DDN, ERCC3, CRYBB1, RAB33A, DCAF1,
USP46, TAF4B, GPR75-ASB3, TP73, RP11-530A18.1, HEATR6, AEN, FOXD4L6, EMC8, NALF2, POLR3G, ABCF2, RP11-289I10.2, DCBLD2, PBK, GNAI1, CDCA5, CPOX, GRWD1, RP11-11A9.1, SMG8, FOXK2, MPP3, NTSR1, MCTS2,
CHRNA5, CBFB, ERFE, MAGEA2, QSER1, ANKRD40, SUPT16H, AOC2, AC067940.1, ZIC2, PARP2, SLC35F3, RP11-248C1.4, UBFD1, CDCA2, RP11-281P11.1, CHST3, RP5-882O7.1, CHAF1A, KICS2, KRTAP2-1, CBX2, BP-2171C21.5, RP11-334E6.2, PTDSS2,
RAD23B, INTS2, RP11-255A11.4, PACC1, RP11-255B23.1, OCLM, EXOSC9, PRRX2, YBX1P5, SPINDOC, URB2, LLNLF-191C12.1, SLC10A4, ATP6V1E2, RGS20, PCGF6, GPC1, RP11-411B10.8, PLD6, KHSRPP1, KLHL30, MRM3, ACTG1, AC068134.10, RP11-21I4.3,
BUB1B, NME1, IRS1, DHX9, CCSAP, IPO5, TYW3, NAB2, MAP6D1, ONECUT3, OR51B4, CCT3, RP11-10G12.1, NPM3, XRCC6, ELAC2, SRSF1, RPL5P10, POP1, LRRC39, RUVBL1, SNRPD1, NAA15, CEP85, ZNF496,
LTV1, PDP1, RPL18AP7, KMT5A, KRTAP2-5P, RP11-537E18.1, CCNB3, NT5C3B, NME5, NOB1, RPA1, JAG2, XPO5, PPP3CA, ARHGAP39, EIF3A, DIRAS1, DDX21, LYAR, MCM2, CCNB1, MTERF3, SLBP, CTD-2124B8.2, LYPD4,
STIL, WDHD1, PRMT5, EXTL3, KRT18P63, LYG1, TERT, HBE1, TAF1A, CBX6, TMEM64, C1orf216, POMGNT2, ARHGEF10, MKRN5P, CDC25A, RP5-1065J22.4, MAGEA3, GTSE1, SKA3, POLR3D, DYNC1LI1, CHD5, QSOX2, RP1-95L4.4
